regulation of calcium ion-dependent exocytosis
Rattus norvegicus, Gene Ontology annotations

Any process that modulates the frequency, rate or extent of calcium ion-dependent exocytosis.

Identifier: GO:0017158
Parent terms: is a regulation of regulated secretory pathway
Regulates: regulates calcium-ion regulated exocytosis
Child terms with annotated genes: negative regulation of calcium ion-dependent exocytosis (12); positive regulation of calcium ion-dependent exocytosis (23); regulation of calcium ion-dependent exocytosis of neurotransmitter (11); regulation of dense core granule exocytosis (7); regulation of acrosomal vesicle exocytosis (4)
Aspect: biological process
Evidence codes: IBA biological aspect of ancestor; IEA electronic annotation; IMP mutant phenotype; ISO sequence orthology; TAS traceable author statement

Genes annotated directly (13):
- Syt7 (synaptotagmin 7): involved in, IMP PMID:10725327; IMP PMID:20016973; IBA; IEA; 1 more
- Sycn (syncollin): involved in, TAS PMID:9244306
- Rph3al (rabphilin 3A-like (without C2 domains)): acts upstream of or within, ISO
- Syt9 (synaptotagmin 9): involved in, IMP PMID:11751925; IMP PMID:15015935; IMP PMID:17686463; IBA; 1 more
- Syt3 (synaptotagmin 3): involved in, IMP PMID:12860971; IBA
- Doc2a (double C2 domain alpha): involved in, IEA; ISO
- Sptbn2 (spectrin, beta, non-erythrocytic 2): involved in, TAS PMID:9704016
- Cacna1a (calcium voltage-gated channel subunit alpha1 A): acts upstream of or within, ISO
- Syt5 (synaptotagmin 5): involved in, IBA; IEA; ISO
- Cdk5 (cyclin-dependent kinase 5): involved in, IEA
- Syt10 (synaptotagmin 10): involved in, IBA; ISO
- Syt4 (synaptotagmin 4): involved in, IBA; IEA; ISO
- Syt1 (synaptotagmin 1): involved in, IMP PMID:11751925; IMP PMID:12860971; IMP PMID:17686463; IBA; 2 more

Genes annotated directly: involved in, IBA (8):
Syt11 Syt12 Syt13 Syt15 Syt17 Syt2 Syt6 Syt8

Further genes annotated to more specific terms (33):
Ppp3ca, Rest, Rab3a, Cacna1g, Stxbp1, Rab11b, Baiap3, Gpx5, Cdk5r2, Stxbp3, Cacna1i, Stx1a, Arf1, Gnai2, Rap1b, Trim9, Zp3, Rab3gap1, Cacna1b, Rph3a, Atp2a2, Hyal3, Pou5f1, Doc2b, Cbarp,
Kcnb1, Cacna1h, Adra2a, Unc13b, P2rx7, Scamp5, Notch1, Cadps
